Organism: Xenopus tropicalis
Source: Gene Ontology annotations
Aspect: biological process
Evidence codes: IBA biological aspect of ancestor; IEA electronic annotation; ISS sequence or structural similarity

Genes annotated directly (3):
- evc (EvC ciliary complex subunit 1): acts upstream of or within, IEA
- evc2 (Ellis van Creveld syndrome 2): acts upstream of or within, IEA
- KIAA0586 (KIAA0586): acts upstream of or within, IEA | involved in, IBA

Genes annotated directly: acts upstream of or within, ISS (5):
tmem17b tmem17l b9d1 ift56 septin2

Genes annotated directly: involved in, IBA (18):
chn2, gpc2, stil, ihh, mgrn1, gli3, ift25, hipk1, shh, disp2, gli2, tctn2, dhh, gli1, hipk2, smo, disp1, tctn3

GO term: smoothened signaling pathway
The series of molecular signals generated as a consequence of activation of the transmembrane protein Smoothened.
Identifier: GO:0007224
Synonyms: hedgehog signaling pathway; smoothened signalling pathway
Parent terms: is a cell surface receptor signaling pathway
